RNA polymerase II-specific DNA-binding transcription factor binding
Homo sapiens, Harmonizome dataset GO Molecular Function Annotations 2025

Link: http://amigo.geneontology.org/amigo/term/GO:0061629
Set type: molecular function
Association: gene-molecular function associations from curated gene annotations
Measurement: association by literature curation

Genes (233):
ACTN4, ADD1, AHR, ANKRD1, ANKRD2, ANKRD42, ANXA4, AREG, ARID1A, ARNT2, ASAH1, ATF4, BAZ2A, BBS1, BBS10, BBS2, BBS4, BBS5, BBS7, BCAS3, BCL10, BEX2, BHLHE40, BHLHE41, BMAL1,
BRMS1L, BUD31, CD34, CDK5RAP3, CDKN2A, CEBPA, CHD4, COMMD6, COMMD7, COMMD8, CPNE1, CREB1, CREBBP, CRKL, CRX, CRY1, CSNK2B, CTDP1, CTNNB1, DACT1, DAND5, DAXX, DDIT3, DDRGK1, DHX9,
DLL1, DMAP1, DNAJA1, DNAJA3, DNMT3A, DOT1L, DTX3L, DUSP28, E4F1, EGR2, EOMES, EP300, EPAS1, ESRRB, ETS1, ETS2, FAF1, FAM220A, FBP1, FIZ1, FOS, FOXC1, FOXP3, GABARAPL1, GATA1,
GATA2, GATA3, GATA4, GATA6, GDNF, GFI1B, GSC, GSK3B, GTF2I, H2BC9, HAND1, HAND2, HCLS1, HDAC1, HDAC2, HDAC3, HDAC4, HDAC5, HDAC9, HES6, HEY1, HEY2, HIF1A, HIF1AN, HIPK2,
HIRA, HMGA2, HMGB1, HNF1A, HSPB1, ID2, IFI27, ISL1, JUN, JUP, KAT8, KCNH8, KDM1A, KEAP1, KLF4, LDB2, LHX3, LMO2, LOC102724023, MAD2L2, MAPK14, MBD4, MDFIC, MEF2A, MEF2C,
MEF2D, MIA3, MIXL1, MKKS, MLXIPL, MTA1, MTA2, MTDH, MYOCD, MYOD1, NCOA1, NCOA2, NCOA3, NCOA7, NCOR1, NEUROD1, NFATC1, NFE2L2, NFKBIA, NHLH2, NIF3L1, NKX2-1, NKX2-5, NPM1, NR0B1,
NR1H4, NR1I2, NRIP1, PARP1, PARP9, PDCD11, PIAS2, PITX1, PITX2, POTEF, POU1F1, POU5F1, PPARA, PPARG, PPARGC1A, PRKDC, PROX1, PRRX1, PSMA6, PSMD10, PTPRT, RBBP8, RBM15, RBPJ, RBX1,
RELA, REST, RNF25, SDR16C5, SETD1A, SETD6, SIN3A, SIRT1, SMAD3, SMARCA1, SMARCA4, SMARCB1, SMARCD3, SMARCE1, SNW1, SOX17, SP100, SP3, SPI1, STAT3, STING1, STK4, TACC1, TACC2, TADA3,
TAF1, TAF4, TAF4B, TAF6, TAL1, TBK1, TBP, TBX20, TBX3, TBX5, TBX6, TBXT, TCERG1, TCF23, TCF7L1, TCF7L2, TEAD3, TFDP3, TP53, TP53BP1, TP53BP2, TP73, TRIB1, TRIB2, TRIM32,
TRIP4, TTC8, UBXN7, UHRF2, WWP2, ZBTB8A, ZFPM1, ZFPM2
